Organism: Drosophila melanogaster
Source: FlyEnrichr library GO Biological Process GeneRIF
Set type: genes linked to the term through PubMed papers that mention both

Genes (14):
- chn (charlatan)
- edin (elevated during infection)
- Egfr (Epidermal growth factor receptor)
- gcm (glial cells missing)
- gcm2 (gcm2)
- Graf (GTPase regulator associated with FAK)
- heix (heixuedian)
- hop (hopscotch)
- htl (heartless)
- Larp7 (La related protein 7)
- lwr (lesswright)
- lz (lozenge)
- sn (singed)
- Tig (Tiggrin)

Gene set: plasmatocyte differentiation (GO:0042387)
